regulation of metaphase plate congression
Canis lupus familiaris, Gene Ontology annotations

Any process that modulates the rate, frequency, or extent of metaphase plate congression, the alignment of chromosomes at the metaphase plate, a plane halfway between the poles of the spindle.

Identifier: GO:0090235
Synonyms: regulation of chromosome congression
Parent terms: is a regulation of localization
Regulates: regulates metaphase chromosome alignment
Child terms with annotated genes: regulation of attachment of mitotic spindle microtubules to kinetochore (1)
Aspect: biological process
Evidence codes: IEA electronic annotation

Genes annotated directly: involved in, IEA (4):
- DYNC1H1 (dynein cytoplasmic 1 heavy chain 1)
- NUMA1 (nuclear mitotic apparatus protein 1)
- MAD1L1 (mitotic arrest deficient 1 like 1)
- SPAG5 (sperm associated antigen 5)

Further genes annotated to more specific terms (1):
CDK1
